# MP_THICK_PULMONARY_VALVE

Organism: Mus musculus
Source: MSigDB 2026.2.Mm, Mammalian Phenotype Ontology

an increase in the ratio of the pulmonary valve wall thickness to the pulmonary artery wall thickness

Members (17):
Ntf3, Galnt1, Gata4, Adam19, Actn2, Hey2, Vgll4, Plce1, Zfpm2, Efnb2, Hbegf, Ackr3, Tgfb2, Egr2, Foxc1, Adam17, Gja1

Exact source: MP:0010601
